negative regulation of cell cycle G2/M phase transition
Bos taurus, Gene Ontology annotations

Any signaling pathway that decreases or inhibits the activity of a cell cycle cyclin-dependent protein kinase to modulate the switch from G2 phase to M phase of the cell cycle.

Identifier: GO:1902750
Synonyms: down regulation of cell cycle G2/M phase transition; down-regulation of cell cycle G2/M phase transition; downregulation of cell cycle G2/M phase transition
Parent terms: is a negative regulation of cell cycle phase transition; is a regulation of cell cycle G2/M phase transition
Regulates: negatively regulates cell cycle G2/M phase transition
Child terms with annotated genes: negative regulation of G2/M transition of mitotic cell cycle (46); negative regulation of G2/MI transition of meiotic cell cycle (3)
Aspect: biological process
Evidence codes: IEA electronic annotation

Genes annotated directly (2):
- ATF5 (activating transcription factor 5): involved in, IEA
- MACROH2A1 (macroH2A.1 histone): involved in, IEA

Further genes annotated to more specific terms (46):
ABRAXAS1, ATR, AURKB, BABAM1, BABAM2, BLM, BRCA1, BRCC3, CDK1, CDK5RAP3, CDKN1A, CHEK1, CHMP4C, CLSPN, DONSON, DTL, ETAA1, FHL1, FOXN3, FZR1, GTPBP4, HEXIM2, INIP, INTS3, MIIP,
MRNIP, NABP1, NABP2, NAE1, NBN, NOP53, PDIK1L, PKMYT1, PLK1, RAD21, RINT1, STK35, TAOK1, TAOK2, TAOK3, TICRR, TOPBP1, TRIM39, UIMC1, VPS4A, ZFYVE19
